Disease: Petit mal status
Species: Homo sapiens
Database: DisGeNET, all sources
UMLS: C0270823
Class: Disease or Syndrome

Score 0.3 or more (67):
ANK3, AQP4, ATP2A2, BDNF, CASP1, CASP3, CASP8, CAT, CD40, CDH2, CCR3, CCR7, CCR8, ABCC2, CNR1, CRH, DMD, EIF2S1, EPO, PTK2B, FOS, GAP43, GDNF, CCR10, GRIA2,
GRM1, GRM5, HMOX1, HSPB1, IL1RN, JUN, JUNB, JUND, KCNMA1, LAMP2, MEF2C, NGF, NOS1, NOS2, NTF3, NTRK2, NTRK3, EIF2AK2, PTGS2, RET, SCN8A, CCL2, CCL3, SLC8A1, SLC8A3,
SNTA1, SRC, SSTR1, SSTR2, SSTR3, SSTR4, SSTR5, TNF, VEGFA, PDXK, KCNK5, BECN1, EIF2AK3, CCR9, PNPO, SLC12A5, CCR2

Score 0.1 to 0.3 (1):
ABCB1

Score below 0.1, mostly text-mined (10):
ANPEP BRCA1 CD33 FLT3 FUT2 GATA3 IDH1 IGFBP7 NOTCH1 UBE3A
